diadenosine triphosphate catabolic process
Schizosaccharomyces pombe, Gene Ontology annotations

The chemical reactions and pathways resulting in the breakdown of diadenosine triphosphate, a derivative of the nucleoside adenosine with three phosphate groups attached.

Identifier: GO:0015964
Synonyms: diadenosine triphosphate breakdown; diadenosine triphosphate catabolism; diadenosine triphosphate degradation
Parent terms: is a diadenosine polyphosphate catabolic process
Aspect: biological process
Evidence codes: IC inferred by curator; IDA direct assay

Genes annotated directly (2):
- nit1 (nitrilase superfamily protein): involved in, IC
- aph1 (bis(5'-nucleosidyl)-tetraphosphatase): involved in, IDA PMID:10970777
